# GOBP_REGULATION_OF_IMMUNE_SYSTEM_PROCESS

Organism: Homo sapiens
Source: MSigDB 2026.2.Hs, GO biological process

regulation of immune system process

Members (1568):
RNF115, LATS2, TMEM176A, RNF170, CCL8, ATG7, NMI, TSPAN6, RELA, CIB1, SPN, ADCY7, NAIP, DOCK8, INHBA, FERRY3, MOSPD2, ALOX15, MIR18A, NLRX1, IL7, IGF2, PCK1, ORM1, DUSP10,
IL17F, KDM1A, POLR3D, HAX1, PTK2, ZBTB39, NLRP10, PIK3CD, CD1E, IRAK2, USP17L2, AP1G1, TRIM5, TGFB2, SHPK, CD40, PUM2, NEK7, IL5, TAOK3, EP300, GAL, FOXP1, SH2D1B, THBS1,
ZC3H8, PDE4B, PAK1, PLA2G2A, C9, CEACAM7, IKZF3, MIR24-1, SLC22A13, UNC13D, PLAGL1, FCN1, TIFAB, PSG9, CSF3, LYVE1, TIRAP, UBQLN1, ITK, KIR2DL5B, PPP6C, ZP4, ZBTB12, ORM2, CARD10,
TMBIM6, VAV1, DAPL1, FCGR1A, SMARCD3, TSC22D1, CD8B2, PRKD2, MIR34A, TREX1, GCSAML, PRKCE, FCMR, IL33R, PBRM1, MYD88, FBN1, FGR, STAT5B, GPNMB, SMARCA2, CARD14, HOXA7, MZB1, CNOT4,
SDC4, HMGB1, GPR137B, DNAJA3, CD38, IRF2, RIPK2, TLR4, CYRIB, MIR20A, NR1H3, STAC2, STAT5A, PAF1, RALB, MR1, BATF, P4HTM, BMI1, PDGFD, LILRA2, ZNF683, SOX12, ABCB10, ZDHHC1,
MIR200C, WASL, P2RY12, CPT1A, CD74, ZFP36, BST1, C1QBP, MAPK8IP1, RAB11FIP2, SUPT6H, MASP1, MIR200B, SH2B2, ZAP70, RNF34, CD86, CLEC4D, PLCG2, CCL21, DEFB131A, PRKCH, PRAM1, PLA2G5, CD55,
IL16, DNASE1, CD59, H4C16, NLRP4, MLH1, USP27X, MAPKAPK2, GPI, HSPA1B, CRTAM, ZP3, HIF1A, ZBTB25, ACIN1, REG3G, THEMIS, KMT5C, IFI16, RAG2, CD300C, MSR1, AKT1, HLA-E, OASL,
ELANE, COLEC11, GNAS, MIR221, KIR3DL3, BTNL9, CR1L, CASP1, DCAF15, CCR7, TRIM62, IL4I1, GPR31, IGHE, PLA2G2D, GPR151, FGL1, CD3E, MYO1G, CLECL1, BRCC3, IL21, AP3B1, CLEC2B, GFI1,
TBK1, IL4, DDA1, PARP9, MIR19B1, CFHR1, PLCG1, KIR2DS4, PRLR, KIR2DL5A, INS, IFNL4, SIAE, ZCCHC3, ANKRD17, ZBTB49, BANF1, XIAP, CST7, LGR4, GSDME, NONO, RPS19, FCGR3B, FLT3LG,
MAP2K6, HLA-DRB1, ITPRIPL1, HSPA1A, VEGFC, CD72, ZBTB6, CALCA, OCSTAMP, TACR1, TOX, TRPM4, KCNK13, SMAD6, SFN, PARP14, PAG1, IGHG2, SPI1, IL40, SPNS2, IL12RB2, BIRC3, LILRB1, MAP3K1,
SOX13, CCL5, HERC6, PRXL2A, CTLA4, EMILIN1, MAPK1, PTN, BCAR1, GNRH1, SART1, APPL2, H4C6, PIK3R6, PDCD1LG2, DUSP18, ASCL2, STAP1, IFNA2, CD70, IL36B, CTSG, CARD11, MTUS1, LDLR,
NOP53, CFHR3, SMIM30, SMARCA4, DNASE1L3, LIME1, BCR, NR1H2, FAM76B, FAM120A, HLA-A, CD209, FUT9, RIF1, BTN2A2, IRS2, CEP63, IRF7, KLRC2, TMEM176B, NOD1, BST2, STING1, SLC15A4, IL2RB,
GLUL, HMSD, DHX35, USP15, AZGP1, RFTN1, SMARCC1, CD200R1L, IL1R1, FBXO38, ZBP1, CCL25, PSMB3, LAT, DDX39A, TRIL, MCUB, BAG6, ZDHHC9, AHR, LGALS1, KLK3, DPP4, LIF, PRKCB,
CHRNB2, TLR1, CD200R1, ICOSLG, MATR3, FPR1, RNF144A, ZBTB26, MIR302A, H4C4, RAB7B, WAS, BTK, CCL3, SEC14L1, GPR108, EEIG1, ADTRP, BTN3A1, RCOR1, PHF10, MIR708, FCGR2B, TASL, PSMB4,
STXBP2, PRKAR2B, PHLPP1, TLR8, MICOS10-NBL1, TRAF2, GPR137, HLA-C, SASH3, SLA2, PRDM16, HLA-DOB, POLR3B, EIF2B3, PIANP, ST3GAL4, SNX4, LGALS9B, RUNX1, MIR30B, TNFAIP6, BTN3A3, BTNL10P, PRELID1, KIR2DL3,
MIR142, AKIRIN2, BPI, EGFR, C7, CD14, FER, SHLD2, TMEM178A, MICB, IL4R, RAG1, LRRK2, HLA-DQA2, TNFRSF13C, CHST2, YTHDF1, IL6, APOA1, RGCC, TCF7, NFE2L2, FANCA, MIR146A, MIMS2,
MIR17, ZBTB1, IL31RA, LGALS9C, KIR2DL2, GPR15LG, NOD2, CD276, CCR2, C2, LAMP1, GAS6, KRT1, KAT5, BTLA, RHEX, KIR2DS5, ZNF580, AIRE, VEGFA, RBCK1, ZBTB2, FFAR3, ACVR1B, HLA-DOA,
YES1, FZD5, ADIPOQ, JAM2, CD4, GRAMD4, C5, ARID1B, FFAR2, TNFRSF21, AGER, USP50, CNOT7, ATM, POU4F2, KLHL25, CASP6, RASGRP4, PTGER4, IFNG, HMOX1, SHLD3, MAP3K8, PYDC5, ULBP1,
ADGRE2, HK1, DNAJB9, PHB2, CD9, MAPK9, FCAR, TAB1, PLA2G7, S100A14, TAFA3, RNF185, SERPINB4, AARS2, TLR2, GPR32P1, PIM1, SIRPG, SMARCC2, NAGK, IGHA1, PIKFYVE, GATA1, CD27, IKBKE,
PAK2, FCGR2C, NFKBID, SHLD1, ZBTB7B, KIR3DL1, IGHG4, PLA2G3, FYB1, ZNF134, ING5, CAMK4, CD8B, HOXA5, C3, ARID5A, PVRIG, FAM3A, C1R, CD5L, METTL14, VCAM1, LEF1, PIK3C3, SH2D1A,
FADD, RNF31, STK10, EDN1, LRFN5, LAMP2, CLEC4E, DHX36, BLK, IRAK1, PRKAR2A, DUSP1, RAET1L, TGFB3, PTPN2, C1QA, MNDA, TREM2, TRIM11, MIR181B1, SLC15A3, MMP12, INAVA, C1QB, TWSG1,
CYBA, USP5, IL1A, HLA-F, CASP8, TNFSF8, IPO5, PTK2B, RTN4, MIR27A, TARM1, CD81, YTHDF3, CD47, PRKAR1B, RBM47, CD28, ACTL6A, FAXDC2, MOG, CLEC12A, CFI, CD1D, MAP2K4, SMCR8,
SLIT2, UBE2N, TNFRSF14, NCR1, UBASH3B, CCL1, TRIM10, CLEC6A, CEBPB, SQSTM1, NLRC5, GCSAM, PLA2G6, ITGAM, MMP8, YWHAZ, CD300LD, CD69, TOMM70, ZBTB33, EDN2, SLAMF8, SLC39A6, ARNT, SELENOS,
IL6ST, HLA-DRB4, UBR2, GP6, ZBTB45, CAMP, FOXO3, MPP1, S100A9, MC5R, C4BPB, BLNK, HSPH1, CACTIN, TMEM102, AIM2, PTPRS, SIRPA, KLHL22, TIPE2, TXK, PVR, TLR6, CD320, KIR2DS1,
ZBTB14, TM4SF19, TNFSF14, WDFY1, NPY5R, MYO18A, SARM1, PTPRJ, CXCL13, IL12RB1, SERPINE1, CCDC92, ICOS, EIF2B2, IL10, LILRA3, KLRC4, TNFRSF1B, BTN2A3P, PHB1, PGF, NLRC3, CARD9, ZNRF4, EIF4E2,
NR5A2, HLA-B, NECTIN2, SOCS5, TRPV4, ZBTB34, LRCH1, GALNT2, DDX1, LST1, FPR2, IL15, ABL2, PLEKHA1, CGAS, CLPB, POLR3C, ITGA2B, CX3CL1, LEP, PIP, ISG15, SMAD7, SCIN, MPL,
ITGA2, ZNFX1, KARS1, C8G, JAM3, GPLD1, CD84, RC3H1, SPPL2A, SMAD3, GDF15, TSLP, RNF135, B2M, IRF1, IRGM, CD300E, TNF, HEXIM1, PDPK1, FCER1A, MEIS1, BRPF3, CLU, ZNF675,
VEGFB, AURKB, ABHD8, GPR55, CALHM2, S100A7, TMIGD2, PSMA4, PSMB9, MIR149, RNF220, MTURN, HLA-DRB3, NCKAP1L, CEACAM1, TFRC, GLMN, RHOH, TRIM31, LCK, MADCAM1, PIK3CA, VSIR, PRKAR1A, TRAFD1,
GIGYF2, RIPOR2, C8B, IFNK, PF4, JAK2, PUM1, MYSM1, SMARCE1, PRNP, DHX33, LRRC19, SLC19A1, IL18BP, PYCARD, RPTOR, PIBF1, MIR128-1, SLC46A2, TICAM2, IFNL3, TLR3, MYO1F, ZNF572, LYAR,
TRIM6, SCIMP, MIR105-1, FCN3, PSMA5, MAVS, CCL20, CD33, INPPL1, IL18, CCL19, KCNN4, GBP1, KIR3DX1, SIRPB1, MMP14, CD300LB, NCK2, IL17D, SPHK2, HAVCR1, IL23A, KCNK6, PARP3, HLA-H,
MTOR, F2RL1, EDN3, HIC2, LGMN, NCF1, TNFSF13, CDC73, SYK, PLPP6, CEACAM20, CBL, LRRC17, BGLAP, PRMT1, IGLC3, OR6A2, FYB2, NFKBIL1, SMARCB1, GBP5, MIA3, SOS1, HSPD1, TGFB1,
GFI1B, CD3D, MIR222, CD160, C5AR2, SOX11, FKBP1A, ACTL6B, ZDHHC5, BRD4, CDC37, XG, DCST1, IGHD, SOCS1, CD1B, TRAT1, PYHIN1, INPP5D, ITGB2, SELP, ARG1, TYRO3, COLEC10, PPARGC1B,
ULBP3, BMP5, LTF, POLR3F, ZBTB20, C5AR1, KIR2DL1, SERPING1, BCL6B, NPY, H4C8, GGT2P, ENTPD7, STX4, RIOK3, DEFB124, MRGPRX2, TNFRSF13B, BTN2A1, IGFBP2, APOD, RASGRP1, CFHR5, RIN3, RBP4,
CR2, ICAM1, CCL2, LATS1, PAXIP1, LRP8, ARID1A, IL6R, FUT4, FCGR3A, IRAK4, TLR5, EVI2B, RSAD2, SEMA7A, TTLL12, EPHB2, APCS, MED1, PSMA2, WNT5A, PLSCR2, CD1A, LACC1, LILRA1,
UFL1, MIR125B1, GRN, C8A, FBXL2, IFI35, BANK1, PTPN1, PDE4D, LILRA6, H4C13, PELI2, AXL, IL7R, TRIM56, FCGR2A, PSMA6, PARP1, ZNF16, MIR210, GPR32, IFNB1, CFH, SWAP70, GPR33,
FGF10, DLK1, FCRL3, EZR, GATA3, MAFB, IGLC1, GBP2, CAMK1D, KIR2DS3, GPER1, DDB1, PSMA3, C4A, TYROBP, CSF1R, PRKD1, ERAP1, RAB29, MIR223, NMU, HLA-DMB, LGALS9, MIR486-1, NOS2,
TNIP3, SPINK5, PLA2G4A, CREBBP, KISS1R, SH3KBP1, CDKN2A, SUSD4, SIT1, ZC3HAV1, IRF4, CTSS, PPP3CA, CARD8, TGFBR2, LOXL3, POMC, HLA-DQB2, IRAK3, RNF39, DUSP3, CLEC2A, SOX9, CSK, CCL7,
RBX1, CORO1C, GRB2, FPR3, CXCL10, HSPA9, NFATC2, IGHM, NKAP, IKBKG, TYK2, CEBPA, SRC, GGT1, ZBTB17, ANO6, TNFSF18, CD24, H4C9, PADI2, MIR520B, CLNK, UBE2K, MEFV, PDCD1,
PAK3, TNFRSF11A, PSMB2, RAET1G, CHST4, TAX1BP1, TCTA, GPATCH3, XRCC6, IL13, GREM1, ZFP36L2, ZMIZ1, RHBDF2, CSF1, ULBP2, SLC11A1, C4B, IL13RA1, ID2, RAET1E, MAP3K7, TRIM25, ARG2, CRLF2,
FCN2, ITGA4, INHA, TNFSF11, ERBIN, SERPINB9, NR1D1, DHX58, IL12B, TTBK1, HOXB8, CD200, PLK2, KCNK18, ACOD1, BIRC2, SFRP1, PLD2, FCGR1BP, PSMB1, ILDR2, PSMA7, VAV3, ECSIT, ZDHHC3,
MFHAS1, MAPKAPK3, OPA1, HOXA9, MAPK10, IL23R, TNIP1, LRRC14, ANKRD54, KMT5B, GGT3P, ZNRF1, IGLC6, YWHAG, OTUD4, LYPLAL1, MBL2, CAV1, IL12A, RUNX3, POLR3G, ABL1, SMPDL3A, STX7, HLA-DRB5,
IHH, PPP2R3C, IKBKB, TARBP2, CBLB, RBM15, TNFSF9, PSMB10, PRKDC, IL18R1, HERC5, TSC22D3, LGALS3, IFNL2, ZDHHC18, SOD1, SPG21, PCID2, TRIM3, COL3A1, H4C2, ZBTB32, SPHK1, HLA-DMA, IL34,
CLEC2D, BRPF1, TRIM69, CD5, LILRB4, FOXP3, MYB, BECN1, CREB3, CD7, PNP, NFAM1, CLCF1, NLRP1, IRF3, SMARCD2, MIF, EIF2AK2, SH3RF1, SCRIB, ANXA1, SMURF2, MEAF6, P4HB, PRKCD,
PTPN11, HLA-DPB1, MIR21, SLAMF1, ERMAP, PRKAA1, FES, TRBC2, TAC1, ACVR2A, CASR, NLRP6, METTL3, TRIM21, RNF125, SLC8B1, HCK, TICAM1, CD300A, GPS2, BCL6, CD40LG, SIGLEC15, PARK7, DENND1B,
TRIB1, CEACAM3, PSPC1, HRG, SLC7A5, TAL1, RARRES2, NINJ1, IFNL1, NOTCH2, GPR65, MIR140, RASAL3, KHDRBS1, ZBTB16, C4BPA, C1S, BMX, CRK, JAK3, SOX4, USP29, RIGI, TCF3, TP53BP1,
TMEM131L, TLR9, FOXJ1, NLRP3, MARCHF5, PYDC2, RHOA, PTPRC, PRKCA, RAC1, KIR3DS1, BTNL8, ERFE, CFHR4, DGKZ, PSMB8, TEC, EIF6, GLI2, DNM1L, TRGC1, LBP, PTPN6, ZFP36L1, MS4A1,
NCR3, TESPA1, EBI3, NR1H4, EIF2B5, CCL4, CALR, MALT1, LIMK1, TNFRSF4, CUEDC2, ABHD17A, BTNL3, NECTIN4, CD68, TLR7, MIR185, EREG, VNN1, TBX21, PERP, ITGB3, CD244, TRIM65, HAVCR2,
TKFC, H4C3, ZBTB37, FUT7, PLVAP, KIR2DL4, OTULIN, TRAF3IP3, MSH2, CARTPT, FN1, FLOT2, SIVA1, AIF1, CTR9, HLA-DQA1, ENPP3, IGHA2, PHPT1, LILRB3, CYLD, C1QC, TIGIT, RAC2, ADORA3,
S100A8, H4C5, CFD, STK39, LAPTM5, NFKBIA, MEF2C, SLC4A2, NLRP2B, MIR136, NLRC4, XCL1, EPO, EIF2AK4, SLC15A2, PLA2G10, CD300H, CR1, BRD1, OAS1, CD22, IL33, FBXW7, BTN1A1, VAMP7,
SIRT1, TNIP2, C9orf72, SLC7A2, IL27RA, MILR1, NEDD9, AMBRA1, MICA, DTX4, TRIM32, DDX21, TNFSF13B, DAB2IP, CXCL8, KLRC4-KLRK1, HMGB2, BMP4, FCER1G, MKRN2, DDX60, CALHM6, STAT2, MYC, STXBP1,
HFE, TIFA, ZFPM1, CUL4B, HLA-DPA1, MIR520E, CLEC12B, PIK3R1, ATG5, CDK6, CD99, TRDC, IL2, BCL10, MIR19A, PTPRE, LRCH4, IL17A, TRGC2, SFPQ, THBS4, H4C14, MAD2L2, HSF1, TNFRSF18,
P2RX7, APPL1, CD79B, HDAC6, KAT6A, MDK, LAIR2, H4C11, CMKLR1, KLRB1, TREML4, ADAM10, NFKBIZ, RC3H2, DLG5, PLA2G1B, TMIGD3, SKAP1, LEO1, SLAMF6, OTOP1, JUNB, IL1B, HSP90B1, BRD2,
IGHG1, LCP2, ZBTB35, KLRC3, MCU, GDI1, RAP1A, KIR2DS2, PIGR, H4C1, RARA, ZC3H12A, WDR41, SPSB3, GATA6, PLD3, NFKB1, CCN3, HSP90AA1, THPO, TESC, P2RX4, PMS2, LILRB2, PSMA1,
LILRB5, HLA-DRA, AMBP, CCL28, THEMIS2, ARID2, LYN, IGF1, CUL4A, ARRB2, DDT, BRD7, HLA-G, GCNT1, LAT2, CD6, PKP3, CD177, GZMK, EIF2B4, PPT1, IGKC, F7, DDRGK1, CEACAM4,
UNC93B1, VEGFD, KAT7, CNR2, GATA2, CCDC134, KIT, UFD1, LAX1, CCR6, POU4F1, SAMHD1, PITHD1, EPG5, CCDC88B, HCST, CFP, KAT2A, CLEC7A, MIR130A, TNFAIP3, MIR181C, CD2, TMEM64, STAT1,
FOXN1, RIPK3, IL2RG, RBM14, HHLA2, TNFSF4, CSNK1A1, USP18, PRKCQ, HMCES, TLR10, JUND, MUL1, PIK3CB, RPS6KA3, PURB, MAP2K7, CD226, PLSCR1, CD300LF, USP38, RIPK1, AQP3, STOML2, TAPBPL,
ZDHHC4, BPIFB1, PQBP1, SPPL3, PJA2, MAPK3, NPLOC4, DDX3X, OXSR1, HCAR2, KLRD1, C6, CHUK, SELE, CFHR2, DSG4, STAT3, LPXN, PATZ1, KISS1, YWHAE, TFE3, PRDM1, BTRC, KLF13,
LY96, TRIM15, PCBP2, BAX, BTN3A2, MAPK8, MAPK14, HLA-DQB1, HSPA8, SPPL2B, CD36, TRBC1, PRMT5, GAB2, LAG3, DHX9, THY1, XBP1, DUSP22, OAS3, CD8A, VTCN1, SAMSN1, MIR125A, L3MBTL1,
MEIS2, BTNL2, EIF2B1, NR4A3, CBFB, OTUD5, H4C15, VAMP8, WNK1, KAT6B, MSTN, LAIR1, TRAC, CD79A, CTSH, MIR302E, ADAM17, PIK3AP1, KLRK1, NCK1, SHH, QKI, FCER2, CD46, PGC,
GPR183, SMARCD1, C3AR1, CXCR3, YTHDF2, AKIRIN1, FURIN, UBASH3A, CD247, VSIG4, LDB1, TRIM41, CD1C, APOE, CTNNBIP1, IRF5, SIRAL1, SKIC8, FYN, XRCC5, IL27, DAPK2, CLC, PTPN22, BDKRB1,
PLA2G2F, CXCL12, STMP1, ITCH, ZDHHC12, APP, FCHO1, ADAM8, ZNF335, SIN3A, SPACA3, PLPP4, KLHL6, CD274, MASP2, IGHG3, TRAF6, ETS1, BCL2, DRD2, IFIH1, IL2RA, APOA2, PPARG, SYT11,
CD3G, SLC7A1, PLCB1, CADM1, SMPDL3B, SMURF1, KIR3DL2, ACTB, CD19, MIR4691, PPP2CA, CX3CR1, OGT, LILRA5, CLPTM1, TRAF3, LILRA4, DDX41, A2M, KLRC1, CCR1, ALPK1, SECTM1, N4BP1, H4C12,
CPTP, PRMT6, GLI3, FSTL3, CD80, HTR2A, VAV2, MSN, CFB, HCLS1, CXCL17, IGLC7, NBL1, ATG12, PRKCZ, MARK4, DCSTAMP, MIR145

Exact source: GO:0002682
